Organism: Xenopus laevis
Source: Alliance of Genome Resources disease annotations
Evidence codes: IEA electronic annotation

Associated genes (2):
- cers3.L (ceramide synthase 3 L homeolog): implicated via orthology, IEA based on CERS3 (Hsa)
- cers3.S (ceramide synthase 3 S homeolog): implicated via orthology, IEA based on CERS3 (Hsa)

Disease: autosomal recessive congenital ichthyosis 9
An autosomal recessive congenital ichthyosis characterized by fine erythrodermic scales, palmoplantar hyperlinearity, thick orthohyperkeratosis, hypergranulosis, moderate acanthosis and mild alopecia that has material basis in homozygous mutation in the CERS3 gene on chromosome 15q26.
Identifier: DOID:0060718
Synonyms: ARCI9
Parent terms: is a autosomal recessive congenital ichthyosis
